Gene set: PE(20:0/P-16:0)
Species: Homo sapiens
Database: Harmonizome dataset HMDB Metabolites of Enzymes
Link: http://www.hmdb.ca/metabolites/HMDB09246
Set type: metabolite
Association: protein-metabolite associations by manual literature curation
Measurement: association by literature curation

Genes (42):
PLA2G2D PLA2G5 PEMT PLD4 ATP8A1 PLSCR5 PLD2 ATP8B3 PEBP4 PLA2G4B SELENOI PLA2G12B PLA2G2E ATP8B4 PLSCR1 ATP11C PLSCR3 PLA2G10 ATP8A2 NAPEPLD ATP8B2 CEPT1 PLA2G2F PLTP ATP9A
ATP8B1 PLSCR4 PLA2G4A PLA2G1B PLA2G3 ATP10A ATP10D PLD1 ATP11A ATP10B ATP11B ABHD4 PEBP1 PLSCR2 PLD3 PLA2G6 PISD
